Compound: glycerate 3-phosphate
Species: Homo sapiens
Database: DSigDB
Evidence: text mining of abstracts

Genes named with it (9):
- ATP8A2 (ATPase phospholipid transporting 8A2): PMID 21549713, 23299412, 21798238, 20018600, 24858924, 23231058
- CFB (complement factor B): PMID 23186383, 23198988, 23883549, 23572529, 24390640
- DECR1 (2,4-dienoyl-CoA reductase 1): PMID 21736643, 23584025, 20851994, 24108694, 20664702, 23865479
- ENO1 (enolase 1): PMID 20002588, 20002588, 24390640, 21940519, 22492233
- HAVCR1 (hepatitis A virus cellular receptor 1): PMID 20693693, 22622582, 22813930, 21214173, 20866109, 23865479
- HK1 (hexokinase 1): PMID 20530968, 24858924, 22813930, 23153533, 23653202, 24228629
- PGD (phosphogluconate dehydrogenase): PMID 23153533, 23153533, 22566084, 22566084, 22686449
- RGS6 (regulator of G protein signaling 6): PMID 20150979, 23125352, 22622582, 20940173, 20866109, 21546456
- WDTC1 (WD and tetratricopeptide repeats 1): PMID 19944703, 21549713, 23231058, 24593686, 24390640
